Organism: Rattus norvegicus
Source: Rat Genome Database, Mammalian Phenotype annotations

Genes whose perturbation gives this phenotype (2):
- F8 (coagulation factor VIII): PMID:20626616
- Lrrk2 (leucine-rich repeat kinase 2): PMID:23799078

Phenotype: decreased hemoglobin content
decrease in the total hemoglobin content in the circulating blood
Identifier: MP:0002874
Synonyms: decreased haemoglobin content; reduced haemoglobin content; reduced hemoglobin content
Parent terms: is a abnormal hemoglobin content
